Organism: Macaca mulatta
Source: Gene Ontology annotations
Aspect: biological process
Evidence codes: IBA biological aspect of ancestor; IEA electronic annotation

Genes annotated directly (5):
- AP3M1 (adaptor related protein complex 3 subunit mu 1): involved in, IBA; IEA
- AP2M1 (adaptor related protein complex 2 subunit mu 1): involved in, IBA
- CALY (calcyon neuron specific vesicular protein): involved in, IEA
- MYO6 (myosin VI): involved in, IEA
- AP2B1 (adaptor related protein complex 2 subunit beta 1): involved in, IEA

GO term: postsynaptic neurotransmitter receptor internalization
A receptor-mediated endocytosis process that results in the internalization of a neurotransmitter receptor from the postsynaptic membrane endocytic zone into an endocytic vesicle.
Identifier: GO:0098884
Synonyms: postsynaptic neurotransmitter receptor endocytosis
Parent terms: is a vesicle-mediated transport in synapse; is a regulation of postsynaptic membrane neurotransmitter receptor levels; is a neurotransmitter receptor internalization; is a postsynaptic endocytosis
